Organism: Saccharomyces cerevisiae
Source: YeastCyc, ConsensusPathDB

Genes (2):
GSH1, GSH2

Pathway: glutathione biosynthesis
